# KLF3

Organism: Homo sapiens
Source: Harmonizome dataset Pathway Commons Protein-Protein Interactions
Set type: interacting protein
Association: protein-protein associations from low-throughput or high-throughput protein-protein interaction data
Measurement: association by data aggregation

Kruppel-like factor 3 (basic).  (NCBI Entrez Gene Database, 51274)

Genes (98):
- RAD51AP1 (RAD51 associated protein 1)
- OTUD6B (OTU deubiquitinase 6B)
- DENND6B (DENN domain containing 6B)
- MAP2 (microtubule associated protein 2)
- DYNC1I1 (dynein cytoplasmic 1 intermediate chain 1)
- GLIPR2 (GLI pathogenesis related 2)
- UBD (ubiquitin like modifier D)
- NOP16 (NOP16 nucleolar protein)
- CALU (calumenin)
- IFRD2 (interferon related developmental regulator 2)
- WDR5 (WD repeat domain 5)
- RPL22 (ribosomal protein L22)
- CLIP4 (CAP-Gly domain containing linker protein family member 4)
- UBE2S (ubiquitin conjugating enzyme E2 S)
- CNOT8 (CCR4-NOT transcription complex subunit 8)
- RABEPK (Rab9 effector protein with kelch motifs)
- CTBP1 (C-terminal binding protein 1)
- RPS28 (ribosomal protein S28)
- SRSF9 (serine and arginine rich splicing factor 9)
- POLB (DNA polymerase beta)
- NCBP3 (nuclear cap binding subunit 3)
- NOL7 (nucleolar protein 7)
- KANSL2 (KAT8 regulatory NSL complex subunit 2)
- MSL3 (MSL complex subunit 3)
- HYCC2 (hyccin PI4KA lipid kinase complex subunit 2)
- CCNB3 (cyclin B3)
- HRAS (HRas proto-oncogene, GTPase)
- TRIM44 (TRIM family member 44)
- FHL3 (four and a half LIM domains 3)
- TTLL7 (tubulin tyrosine ligase like 7)
- SRP19 (signal recognition particle 19)
- SPC24 (SPC24 component of NDC80 kinetochore complex)
- PCLO (piccolo presynaptic cytomatrix protein)
- CYREN (cell cycle regulator of NHEJ)
- RPL29 (ribosomal protein L29)
- ZNF239 (zinc finger protein 239)
- ASXL1 (ASXL transcriptional regulator 1)
- AMMECR1L (AMMECR1 like)
- SART3 (spliceosome associated factor 3, U4/U6 recycling protein)
- NOPCHAP1 (NOP protein chaperone 1)
- ELOF1 (elongation factor 1)
- RPL30 (ribosomal protein L30)
- ANAPC15 (anaphase promoting complex subunit 15)
- MAPKAPK5 (MAPK activated protein kinase 5)
- TMA7 (translation machinery associated 7 homolog)
- FGF12 (fibroblast growth factor 12)
- SPRR4 (small proline rich protein 4)
- AURKA (aurora kinase A)
- ONECUT1 (one cut homeobox 1)
- CTTN (cortactin)
- NR4A1 (nuclear receptor subfamily 4 group A member 1)
- EIF1AY (eukaryotic translation initiation factor 1A Y-linked)
- RPL23A (ribosomal protein L23a)
- PSMD4 (proteasome 26S subunit ubiquitin receptor, non-ATPase 4)
- SPACA9 (sperm acrosome associated 9)
- DNAJC8 (DnaJ heat shock protein family (Hsp40) member C8)
- IPPK (inositol-pentakisphosphate 2-kinase)
- EPB41L4A (erythrocyte membrane protein band 4.1 like 4A)
- SUV39H2 (SUV39H2 histone lysine methyltransferase)
- CCDC28A (coiled-coil domain containing 28A)
- DUX3 (double homeobox 3)
- GARIN6 (golgi associated RAB2 interactor family member 6)
- INTS3 (integrator complex subunit 3)
- HMGB2 (high mobility group box 2)
- DRAP1 (DR1 associated protein 1)
- PDAP1 (PDGFA associated protein 1)
- EHHADH (enoyl-CoA hydratase and 3-hydroxyacyl CoA dehydrogenase)
- SUPT16H (SPT16 homolog, facilitates chromatin remodeling subunit)
- EBAG9 (estrogen receptor binding site associated antigen 9)
- NOC2L (NOC2 like nucleolar associated transcriptional repressor)
- HMGN3 (high mobility group nucleosomal binding domain 3)
- PIN4 (peptidylprolyl cis/trans isomerase, NIMA-interacting 4)
- CCNG1 (cyclin G1)
- SLAIN2 (SLAIN family member 2)
- PPP2R3B (protein phosphatase 2 regulatory subunit B''beta)
- TERF1 (telomeric repeat binding factor 1)
- CTBP2 (C-terminal binding protein 2)
- MAPKAPK3 (MAPK activated protein kinase 3)
- SUMO2 (small ubiquitin like modifier 2)
- C1orf35 (chromosome 1 open reading frame 35)
- FOS (Fos proto-oncogene, AP-1 transcription factor subunit)
- SRSF5 (serine and arginine rich splicing factor 5)
- PRR15 (proline rich 15)
- RPL39L (ribosomal protein L39 like)
- SPANXN4 (SPANX family member N4)
- C8orf33 (chromosome 8 open reading frame 33)
- KDM4D (lysine demethylase 4D)
- PPARG (peroxisome proliferator activated receptor gamma)
- SERTAD1 (SERTA domain containing 1)
- VRK1 (VRK serine/threonine kinase 1)
- GCC1 (GRIP and coiled-coil domain containing 1)
- DEXI (Dexi homolog)
- TMEM252 (transmembrane protein 252)
- CSNK2A2 (casein kinase 2 alpha 2)
- TBC1D22B (TBC1 domain family member 22B)
- VCY (variable charge Y-linked)
- KDM1A (lysine demethylase 1A)
- DDX55 (DEAD-box helicase 55)

Link: http://www.ncbi.nlm.nih.gov/gene/51274
